Organism: Candida albicans SC5314
Source: Gene Ontology annotations
Aspect: biological process
Evidence codes: IMP mutant phenotype

Genes annotated directly (1):
- GPX3 (Gpx3p): acts upstream of or within, IMP PMID:23706023

GO term: peptidyl-cysteine oxidation
The oxidation of peptidyl-cysteine to peptidyl-L-cysteine sulfinic acid or peptidyl-L-cysteine sulfenic acid.
Identifier: GO:0018171
Parent terms: is a protein oxidation
